NCOA2 (nuclear receptor coactivator 2)
Homo sapiens, ChEA3, ReMap ChIP-seq library

Content: genes near the strongest ChIP-seq peaks of the factor, merged over experiments

Putative targets (1452):
RNU7-14P, ZNF217, LINC01754, BCAS4, RIPOR3, PARD6B, ZMYND8, NACA2, BCAS1, MIR4756, MIR3616, PFDN4, RNU6-497P, RNU6-563P, USP32, RNU6-450P, DOK5, CHCT1, CYP24A1, PSMD6, LINC01999, MIR21, BMP7, NCOA3, LINC00994,
BRIP1, PRICKLE2-AS2, LINC02875, TBX2-AS1, PSMD6-AS1, RNU1-108P, RNU1-52P, RNU6-739P, ADAMTS9-AS1, RNVU1-34, PPM1D, APPBP2, HEATR6, TBX2, PSMD6-AS2, WFDC21P, HIPK1-AS1, TUBD1, HIPK1, RPS6KB1, TBX4, TEX14, BMP7-AS1, RNU4ATAC7P, RAD51C,
MT-TR, MT-ND4L, MT-ND3, MT-ND4, MT-TG, MT-TH, MT-CO3, MT-TS2, MT-TL2, MT-ND5, MT-ATP6, MT-ATP8, MT-TK, MT-CO2, MT-TD, MT-TS1, MT-CO1, MT-TY, MT-TC, MT-TN, MT-TA, MT-TW, MT-ND6, MT-TE, MT-CYB,
MT-ND2, MT-TM, MT-TQ, MT-TI, MT-ND1, MT-TL1, MT-TT, MT-TP, MT-RNR2, MT-TV, MT-RNR1, MT-TF, LINC01522, RNU6-623P, SCAANT1, MIR4737, RNA5SP486, ADAMTS9, LINC01523, RN7SL606P, ADAMTS9-AS2, BCAS3, AP4B1, DCLRE1B, RNU7-92P,
THOC7, PRICKLE2-AS3, CA4, PRICKLE2, THOC7-AS1, RN7SL800P, RNU7-173P, SCARNA20, SMG8, UBC, MIR5188, GDPD1, RN7SL716P, LRATD2, RN7SL215P, PCAT1, KRT7, SULF2, ATP9A, HES1, FOS, RNU7-144P, BCAS2, ARFGEF2, KRT18,
SNTN, LINC00592, LINC02874, MIR4669, KRT8, RNU6-927P, PPM1E, MIR4505, KRT7-AS, N4BP3, GPR37L1, MIR4325, TTC6, FOXA1, ACP6, LINC00885, LINC00111, MIR633, UPK2, MARCHF10, BCL9L, CXXC5, ELF3-AS1, CXXC5-AS1, KRT86,
TRIM33, LINC00964, MIR661, RNU4-2, MIDEAS, RN7SL688P, PRMT6, RNU4-1, GRHL2, TRIM7, SPO11, MYO15B, SEMA4B, DNASE1L2, LINC01220, MIR4492, RNU6-518P, HSPB1, SIRT4, BCL3, INTS2, RNU4-83P, DENND2C, ELF3, SLC16A5,
SDC4, LINC01962, CEP15, RNASE11, SIKE1, BCL2L15, IRF2BPL, RNU7-6P, RNU7-195P, EEIG1, RNA5SP429, RN7SL346P, TTF2, RNU6-347P, MIR5684, TBC1D3P1-DHX40P1, MIR3150BHG, LINC00698, MIR3150B, CDH1, TRIM37, RMND5B, JUNB, GRB7, E4F1,
RNF208, CAPN9, CSDE1, CPT1A, RN7SL381P, NEAT1, CYB561, CD160, CT62, LINC02038, MIEN1, PTGFRN, SLC6A6, ECI1, NDOR1, TMEM203, TPRN, TRIM41, HCFC1R1, THOC6, ARRB1, LINC01348, MIR4638, PDZK1, ESRP1,
CDR2L, RNU6-384P, LINC01429, AHNAK, PIK3C2B, CLDN6, LINC02288, RN7SL636P, PYGL, H4C8, TFF1, ABHD11, RNU6-1088P, CYSRT1, TFAP2C, EFNA1, BICDL2, AMPD1, SULT2B1, PITPNM2-AS1, SCARB1, MIR4662B, GASAL1, NANS, PXN,
BICDL3P, TNFRSF12A, MYL12A, KPNA2, KRT19, GPR78, RAE1, MIR4728, RN7SL261P, LINC02481, HM13-AS1, MYOM1, SPIRE2, RN7SL432P, SYNPR, SLC50A1, RNF224, MIR6740, RN7SL265P, PRSS27, WDR59, ZNRF1, COL4A2-AS1, WWP1, PVT1,
ID1, MIR1204, S100P, KRT15, OLFML3, PRDX2, PPP1R13B-DT, PPP1R13B, SH3BP2, FANCA, NTNG1, P2RY2, ABHD17C, ARL8A, LINC01298, AQP3, HID1, MIR612, RSBN1, FXYD3, CRIP2, SRSF1, ZNF821, RASEF, VTRNA1-2,
RNU2-10P, C3orf49, CIRBP, CLDN9, MIR3193, PREX1, MIR4654, AP1S1, MIR4429, JUP, DPM3, TOR1AIP1, STMN3, INPP5A, THSD4, RTEL1, TFF2, PELATON, HID1-AS1, PPP1R15B, LTBP3, MLPH, MIR5093, NIBAN2, ATP2A3,
RTEL1-TNFRSF6B, MIR6747, LINC01975, RNA5SP124, MAFK, CFAP418-AS1, TOR1AIP2, MIR4653, MIR8085, USP8, SYS1, RNF139, KRT80, RNF139-DT, MMP25, MAL, PRSS22, RN7SL30P, WSB2, ANXA9, AMZ1, SLC25A19, ECH1, ABLIM3, MINDY1,
C17orf58, PRUNE1, ATP5F1E, RNF114, VEZF1, SDC1, VTRNA1-1, PRELID3B, SLC34A3, LINC00963, PTPN1, CCR7, MIR6510, VTRNA1-3, CAMK2G, RNASEH2A, SMURF2, RHPN2, EPN3, MIR6887, SYS1-DBNDD2, VAMP5, PIM3, NSMCE2, WASHC5,
TMEM40, MSI2, MIDN, SNX31, MIR6854, MYL12B, ITGB2-AS1, MRC2, CTSL, SPATA2, SPINK4, PSMA3, SACK1A, DGKA, SERPINA3, S100A16, SIVA1, CELF1, PTPMT1, MDM2, NDUFS3, BCAR1, LINC01661, RNU6-1248P, NKILA,
SLC22A15, LLGL2, RNU6-380P, SEMA4C, CERS2, RN7SL126P, NHERF1, MIR3615, RHOD, C1orf56, GDF15, VGF, ASB13, CRACR2B, SERPINE1, TRIM14, FLVCR2, SYT12, VAMP8, GGCX, RNU6-1316P, NBPF1, SEPTIN4, PMEPA1, SLC44A1,
RNF19A, RPLP0, PXN-AS1, GRB2, MDM4, ARMC7, MIR6821, ULK1, CBX4, KCTD3, RMDN1, CPNE3, SNORA38B, MIR3678, BNIPL, MCRIP2, WDR31, MIR6827, LINC00886, RNU6-1013P, MRPL58, FLYWCH2, RNA5SP84, METTL26, EP400,
H2BC10, YIPF2, GINS2, TIMM29, IP6K3, XBP1, SSNA1, RNU1-133P, PGP, CAPN2, PYM1, EEF1G, ANAPC2, MLLT11, PAK4, MIR326, PUS1, NHERF2, HAR1A, ITGB2, HAR1B, S100A11, STX1A, S100A14, TUBB1,
LEO1, RNU6-925P, RNU6-1009P, AP4E1, CTSZ, PLA2G1B, CHKA, H3C8, RNU6-938P, RN7SL170P, SNAI1, NIPAL2, C19orf33, AMOTL2, CRIP1, SALL4, GPATCH1, SLC7A13, ARPC1B, TJP3, KICS2, PNPLA2, PECAM1, SYT8, ESRRA,
CD151, OSGIN2, RNU2-58P, RNA5SP378, RNU6-1146P, RN7SL652P, MHENCR, SNORA14A, LINC02482, LINC01270, ISG20, CTSD, RNU5E-10P, GMEB2, SPATA20, RNU6-1017P, ABHD2, MIR4322, OTUD7B, ZBTB7A, TAF13, STK11, RNF223, RN7SL441P, TECR,
MIR6822, MYBL2, TMEM268, MFSD1, PKNOX1, NRAS, MIR23A, WDR90, LINC00479, MIR27A, MIR24-2, LINC02067, GTF2IRD1, RARRES1, LINC01165, GCN1, S1PR2, DMXL2, DNMT1, RN7SL219P, KBTBD4, IDH2-DT, PGPEP1, HPN-AS1, PTPRH,
IDH2, MRFAP1L1, UBE2I, MRPL9, RNASE12, HMGN4, CDC42SE1, BPTF, OAZ3, GABPB2, ERLNC1, PGLYRP2, HNRNPL, CLMB, ESD, LINC00112, MTRNR2L3, ATP5F1D, RNU6-446P, ARHGEF10L, TMEM94, MIR4472-2, SBNO2, MIR548AM, BSPRY,
RNA5SP233, OR6S1, RNU6-884P, MYO5A, GDPD3, PLAU, CATSPERZ, STX6, MR1, HM13, SLC35F6, CENPA, CRNN, ATP5PD, EDN2, SLC25A25, NAIF1, KCTD5, RGS3, WFIKKN1, RN7SL513P, QNG1, LINC02324, TBX6, COMTD1,
YPEL3, MIR6811, LINC01977, MMP17, GATA3, BLOC1S4, GATA3-AS1, NANOS3, CIRBP-AS1, GET4, LEKR1, CA2, RNF181, BRICD5, VANGL1, SETDB1, MTARC1, B3GNT3, ARPIN, MED13, RNVU1-6, RN7SL230P, RHOV, ARPIN-AP3S2, C8orf33,
LINC01816, TSHB, SLC49A3, TEDC1, RNY1P13, MAB21L4, CA3-AS1, LINC02420, GIPR, RNU6-147P, TRIM25, TANC2, BCL7A, FXYD4, LINC01547, RNU6-471P, MIR642A, SNHG25, RNU6-449P, SNORD104, NCOA4, PLEC, SLX9, LINC01719, JRK,
SNORA50C, RNU6-1224P, CALML5, COL26A1, CAPN8, RN7SKP155, TRMT112, PRDX5, BCAM, SPIN1, MILR1, GSN-AS1, MATN4, NPW, RN7SL356P, PLEKHF2, CD22, ZNF598, CGN, GLTP, FST, PLXNB2, MIR3189, LSM4, MAPK3,
NOL11, RNU6-758P, HCG11, GADD45G, WDR72, LINC02908, DPEP2, DYNC2I2, ACE, ST3GAL4, GSEC, MIR4713HG, ZNRD2-DT, ZNRD2, ABCA2, RNU6-90P, MIR639, RNF121, RNU6-993P, UMODL1, DNAJB1, ANO6, BAG3, TMEM65, RN7SL448P,
AQP7, FBXO32, CBLC, FAM227B, DTWD1, DRC10, S100A1, TPCN1, MIR454, MAT2A, LINC01629, FUT7, LINC01476, EMP3, RNU6-333P, UPK3A, SKA2, SNORA52, PRR11, RN7SL573P, KCTD2, CBARP, ODAD1, PTDSS1, MTERF3,
UNC13D, CALML3, YIF1B, POLE3, SRD5A3, FRMD8, PTPN22, C9orf43, ANKRD11, IER5, PRCD, CSRNP1, VPS37C, ATP8B4, SPG7, RNU6-362P, DPEP2NB, TASOR2, MIR635, MIR6787, ODF1, TMEM167B, SUMF1, CALML3-AS1, RN7SL359P,
SLC27A2, LINC01978, NAT16, MYO5C, C5AR2, SP7, ASPRV1, RNU4-13P, PPM1H, MIR548C, MMP25-AS1, ARSG, LINC01485, DUS2, PIDD1, FAM89B, LINC01649, MIR4450, OSMR-DT, OSMR, RPLP2, MORN3, MIR3614, MYOF, SLC25A45,
NUAK2, KRT13, AMZ2, PSCA, TMEM120B, MRPS23, XPA, PTTG1IP, C2CD2, ANKRD33B, MSMB, PEDS1-UBE2V1, MIR301A, PEDS1, SSR2, SLC16A6, DPEP3, MAPK11, RBPJL, CLIC3, RNU6-961P, LINC01979, SNORA11B, CUX1, CYP4F22,
ARHGEF2, CEACAM16, MIR378H, TMEM120A, LINC02111, BFSP2-AS1, MIR6761, SACK1A-AS1, RNU6-359P, PLEKHA7, ZNF782, KCNK4, HK2, MAB21L3, TOMM40, PAXX, MIR554, HDAC11, ZHX1-C8orf76, PPP1R36, RN7SL140P, MIR181C, CD9, HDAC11-AS1, ABHD12,
SSTR5, STN1, SSTR5-AS1, PSMD7, LINC02870, GRK2, TOB1, MIR365A, MIR181D, NECTIN2, TBC1D2, ZHX1, CERK, ALAD, KRTCAP2, RNA5SP165, RNU6-502P, KCNK6, PBX4, SLCO4A1, EMP2, MPRIP, DDX42, RETREG1, PSKH2,
RNU7-111P, TRIM46, DSP, DPY19L4, ANKRD2, ESR1, EHD1, AP3S2, ANKRD39, TMEM184A, S100A13, ERN1, GLDN, RNU6-662P, TNNI2, LINC02130, EGOT, RNU5A-7P, ENKD1, AAAS, KLF10, ANKRD23, HDHD3, NAT9, CD55,
PCGF3, CD19, TUFT1, RN7SL615P, PLGRKT, PIP5K1C, SLC38A12, NBEAL2, POLR2L, RN7SL750P, PIEZO1, NBN, DMRT1, DECR1, TSPAN4, TMEM86B, SLC25A24, C16orf86, DPP9, RN7SKP145, RN7SL622P, OVGP1, RAPGEF1, ETNK2, PLA2G6,
LINC02057, FAM174C, RNU4ATAC14P, ZBTB7B, CIB2, CLMN, IDH3A, TOB1-AS1, RASSF3, ZNF213-AS1, CUEDC1, INTS1, ARNT, TYW2, LINC00311, HOXB1, ESYT2, MIR33B, OTULINL, ZG16B, AGT, CYP1A1, PRR29-AS1, MIR6777, CCNL1,
SLC16A3, MON2, SH2B3, WDR4, NDUFV3, PPP4C, FLYWCH1, MIR4284, DENND2D, EPB41L1, MIR6829, PALM3, CIB3, MIR192, GATA5, SCARNA2, LRRC25, PLLP, HAPLN2, DSCAM-AS1, CELSR2, RNU2-13P, ZDHHC20, TP53INP1, FAM180B,
CDH26, ICAM2, MIR194-2, RN7SKP133, TMEM63A, PPP1R37, PRR25, NELFCD, MIR6804, TUBB4B, LINC00677, LINC01716, TNFAIP2, SOCS2, BRWD1-AS1, RNA5SP394, TMEM105, DDX55, RNA5SP272, DLGAP1-AS1, MIR7-1, CDC42EP1, CCDC47, NHP2, PPCDC,
SPNS2, APOC3, PRR29, LINC02274, B4GALNT2, ATP5MC1, LY6D, MPND, RN7SL277P, BRWD1-AS2, IFITM10, EHBP1L1, GEMIN7-AS1, PDE8A, ABHD12B, ENTPD8, STAP2, RNU6-1336P, MIR548AA2, TSEN54, HMGA1P4, ATP5PB, NOXA1, EXD3, SPINT1-AS1,
IL32, MIR5707, DDB2, TKT, HJV, ACSS1, CCDC159, KCNV1, FABP6, JPT2, SRPK2, RNA5SP85, HSH2D, LINC01022, CA12, MIR942, PITPNC1, CHTOP, MIR194-2HG, RAB40C, HSPA2, LPAR2, SMIM5, SPINT1, WASHC5-AS1,
WDR77, RABEP2, SMAGP, MPHOSPH8, DENR, SOCS2-AS1, TRAF4, BAD, USP39, BRWD1, ATP6V1G1, DDX28, CACNG4, PTPN7, WBP2, NQO1, ORAI1, CLDN3, VIRMA, SLC5A5, BRF1, CASKIN2, ATOSA, CAMSAP3, RNA5SP444,
MYL10, GRAMD2A, APOA1-AS, MISP3, TMPRSS3, ZMAT2, CCDC12, RN7SL563P, POM121L2, BEST2, MAFF, RNU6-918P, PTPRN2, NME1-NME2, NME1, MIR6775, SLC25A3, LINC02028, MTSS2, TCF25, TMEM150A, NPDC1, CYP19A1, MIR193B, MIR1199,
TLCD1, ZSCAN2, SYNPR-AS1, TSPAN15, SLC12A4, LINC02292, DPM2, WDR18, MIR4648, RAB3D, ZNF706, MIR1208, MYCBPAP, GNG13, RNU7-164P, CD101, LINC01353, ANPEP, AEN, MCM3AP, SMARCD2, NXNL2, YBEY, CROCC2, EFHD1,
TMEM205, MIR190B, WDR89, ARHGAP10, SLC12A9, CA5A, MMP16, QPCTL, ERCC6L2, SNRPD2, THEM4, APOA4, LCNL1, KEAP1, TPM3, KPNA7, MAPK6, ARRDC1, TSKU, S1PR5, COQ4, TBP, TRUB2, PDGFA, LINC02541,
ERCC6L2-AS1, RNU1-38P, BHLHE40-AS1, BLTP3B, LTBR, PRCC, RNU2-19P, AFF1, USP10, EPHB4, PLAAT3, RNF183, RN7SL557P, TDRKH-AS1, EBAG9, APOA1, SYTL2, IER2, DDIT4-AS1, DDIT4, STX10, C1QTNF6, GIPC1, BHLHE40, RNU7-54P,
PKHD1L1, GPR160, DLGAP1-AS2, MGAT1, BAIAP2, RNU6-1306P, MIR6792, DHX40, WIPI1, RN7SL704P, ACACB, SRGAP1, STRADA, S100G, TDRKH, PSMB1, BAIAP2-DT, CHI3L2, RN7SL836P, ARRDC1-AS1, EHMT1, PTGDS, BAIAP3, MIR1266, MIR193BHG,
ADSS1, ZHX3, BFSP1, RNU6-1158P, TMEM131L, MLST8, DSTN, RNU6-1209P, GOLM1, C6orf141, INTS4, NEK8, MPRIP-AS1, MARK4, LENEP, TRPM7, RN7SL2, GEMIN7, LINC01972, KDM6B, MRPL24, A4GALT, LYSMD2, TMOD2, UGDH-AS1,
VGLL4, RHOT2, DYNLT2B, TM4SF19-AS1, LINC02073, UGDH, IL24, CFAP276, ELAPOR1, RNU6-911P, CCDC85C, LINC01983, CRAMP1, PSAP, IFT140, ZKSCAN1, NRARP, RNPS1, C19orf67, RNU6-710P, SLC60A1, OR2V2, RNU6-1111P, PGAP3, HIP1,
RNU1-125P, SPTSSB, LINC02186, GRID2IP, DDX59, LINC01605, RN7SL328P, BICRA, C20orf181, LINC02217, SNORA53, SKIL, GOLT1A, VDAC1, TMPRSS4, LINC01030, RNU2-6P, SLC25A22, ABCA5, LINC02692, NR1D1, ATOH8, CRISPLD2, MIR1205, CLDN4,
VPS72, C1QTNF12, BRAT1, RNU6-855P, PSMD12, TMPRSS2, SLC9A1, LINC02453, PUS7, PACS2, LINC02185, NR2C1, MIR149, RNU6-454P, BICRA-AS1, TARS2, RN7SL354P, COL18A1-AS2, ALDOA, PDIA5, TMED2, RN7SKP231, RBM47, RNU2-46P, RNA5SP45,
ERLN, LINC00880, C5AR1, RNU6-1172P, PIP5K1A, NDUFS8, MAST1, TENT5C, MIPEP, P2RX4, FAU, RNA5SP74, B3GALT6, CARD10, KCNK1, NEDD9, UBE2H, MRPL49, PCOTH, LYNX1-SLURP2, ATP1A1-AS1, LINC02289, CASQ2, TJP2, NR1H3,
AHRR, LYNX1, MIR4725, CCDC57, PRLR, MKRN1, MIR6750, CHST12, CAND2, LINC01762, EPS15L1, NFASC, MIR365B, PANO1, SMPD5, SLC27A4, SDF4, RHOF, MIR6751, ACP2, LINC00494, PDCD2, MIR6846, RNU6ATAC7P, FXYD1,
TRIM9, PLEKHG6, MIR6754, NHLRC4, PIGQ, ATP2C2, RN7SL12P, RNU6ATAC11P, TMEM127, SCNN1A, PRKCA, TRAFD1, RNA5SP258, ZNF213, TRERNA1, COL18A1-AS1, HS1BP3-IT1, NME2, RNA5SP445, ZNF296, RNFT1, SNORD96A, RNFT1-DT, CIAO1, BTG2-DT,
LAPTM4B, RN7SL391P, COL18A1, LINC02568, BTG2, SYK, MIR4427, IQCE, ZCCHC8, CAV1, TRDMT1, PHLPP2, PHTF1, KIF3C, RN7SL473P, TCHHL1, RALB, C10orf55, VDR, ZNHIT2, RNA5SP134, PPP2R2D, MIR548O, CPZ, SLC1A5,
LINC01509, TH, MIR4686, RTBDN, LGALS4, ASPSCR1, VPS37B, RET, SYVN1, LINC02317, TNFRSF1A, C1QTNF8, LINC01089, DNAH14, MACROD1, GNPTG, TSR3, LINC00642, MIR5694, SH3BP5, MIR7113, SLC25A30, ARSD-AS1, ZNF629, RNA5SP146,
GRAMD1A, PIP5KL1, LPCAT1, ATP5ME, TRMT44, LINC02579, SNORA70D, CST3, RASAL3, RNU6-928P, CDC42BPG, BANP, SLC25A30-AS1, MTIF3, SNORA68, ZMYND19, CFAP418, S100A10, AKT1, TESMIN, RN7SL3, SHC3, PARD6A, CCND1, SETD1B,
CCDC162P, LNCPRESS1, ABHD8, DDA1, ABHD16B, KCTD21-AS1, MIR3194, ATG4D, AZGP1, RN7SL600P, MIR4691, ALG8, GRIFIN, COX6C, NEMF, SLURP2, GPIHBP1, ATP1A1, ACD, ABRA, BCAN, ZDHHC7, PSMG3-AS1, MIF4GD, LYZ,
CTSS, TSC2
